Organism: Homo sapiens
Source: Harmonizome dataset GO Biological Process Annotations 2015
Set type: biological process

Genes (18):
- NKX2-5 (NK2 homeobox 5)
- TGFBR3 (transforming growth factor beta receptor 3)
- FOXC1 (forkhead box C1)
- RXRB (retinoid X receptor beta)
- TGFB2 (transforming growth factor beta 2)
- AGT (angiotensinogen)
- BMP10 (bone morphogenetic protein 10)
- MEGF10 (multiple EGF like domains 10)
- NAA35 (N-alpha-acetyltransferase 35, NatC auxiliary subunit)
- NOTCH1 (notch receptor 1)
- SMAD1 (SMAD family member 1)
- TK1 (thymidine kinase 1)
- DIPK2A (divergent protein kinase domain 2A)
- PRKAR1A (protein kinase cAMP-dependent type I regulatory subunit alpha)
- EDNRA (endothelin receptor type A)
- NDRG4 (NDRG family member 4)
- FOXC2 (forkhead box C2)
- TENM4 (teneurin transmembrane protein 4)

Set: muscle cell proliferation
The expansion of a muscle cell population by cell division. (Gene Ontology, GO_0033002)
Link: http://amigo.geneontology.org/amigo/term/GO:0033002
